Organism: Homo sapiens
Source: Harmonizome dataset PFOCR Pathway Figure Associations 2024
Set type: pathway
Association: protein-pathway associations extracted from figures in published literature
Measurement: association by literature curation

Genes (12):
TSC2, IGF1R, IRS1, GAB1, AKT2, IGFBP3, BAD, PTEN, INPP4B, IGFBP1, AKT1, TSC1

Gene list: PMC3248195__F1
Elevated PI3K signaling drives multiple Breast Cancer subtypes (Pathway Figure Optical Character Recognition, )
Study: PMC3248195
Link: https://pfocr.wikipathways.org/figures/PMC3248195__F1.html
